Organism: Homo sapiens
Source: Enrichr library DisGeNET
Set type: genes associated with a disease
Resource: https://www.disgenet.org

Genes (18):
CCL5, CCNB1, EGFR, ERBB2, FCGR2A, FCGR3A, FST, HSD17B4, IGF1R, MMP11, NMU, PIK3CA, PIK3CB, PIK3CD, PIK3CG, RPS6, SERPINE1, SMAD3

Set: HER2-positive carcinoma of breast
